# MP:0000716 abnormal immune system cell morphology

Organism: Mus musculus
Source: Enrichr library MGI Mammalian Phenotype 2017
Set type: genes associated with a phenotype

Genes (35):
Foxn1, Irf4, Pml, Rasgrp1, Lilrb4a, Bmf, Cd81, Lig4, Aff1, Il2rg, Smpd1, Cxcr4, Bhlhe40, Dkc1, HLA-DQB1, Flt3l, Impdh1, Bad, Mir34a, Itgb2, Cnn2, Asxl1, Ptprc, Abl1, Hivep2,
Skil, Klf13, Atm, Lbr, Pstpip1, Cd79a, Gcnt1, Rag2, Ptpn6, Rad50
